HIF3A (hypoxia inducible factor 3 subunit alpha)
Homo sapiens, ChEA3, Enrichr query co-occurrence library

Content: the 300 genes that most often appear with the factor in gene lists submitted for enrichment analysis

Co-occurring genes (298):
ZBTB16, FKBP5, FOS, TINAGL1, DLEC1, FAM107A, PTP4A3, EGR1, DDR2, DDIT4, CDKN1A, PXDN, TNS1, BHLHE40, NCOA3, PDK4, KLF15, HOOK2, TSC22D3, COL1A1, CELSR1, LRIG1, ATP1A2, CXCL10, SGK1,
TNC, FOXO1, GPX3, EGR2, AHNAK, VSIG2, KLF4, FLNC, TIMP3, CXCL12, FOSL2, MRTFA, DUSP12, CHD6, DPYSL2, SLC2A1, KLF9, PLIN4, NTRK2, SORBS1, NFIA, MT2A, TGFBR3, PGAP3, ZFP36,
KDR, OSER1, TXNIP, FMO4, LPAR1, CCN2, LFNG, PFKFB3, NR4A1, LTBP4, SERPINB8, CACNA1A, SULT1A1, THBS1, IGFBP5, ERRFI1, AURKB, FADS1, CREB5, SFRP1, PDGFRA, CCND2, FGFR1, PLPPR3, ANK1,
NCAM1, MERTK, HOOK1, CDKN1C, VEGFA, PER3, COL4A2, PDZD2, MAP3K6, COL1A2, IGF2, VCAN, AXL, EDNRB, TNS2, ZFP36L1, ATF3, PLPP3, VWF, ANGPTL4, CYP1B1, PDPK1, CCL2, HSPB8, CCN1,
ADAMTS1, FZD9, PIGU, LIFR, AQP1, CAVIN1, BACH2, EGFR, NAV2, NRXN2, CAV1, GALNT18, BTG2, DCN, NFKBIA, FGFR2, SLC7A2, TGM2, SORBS2, NDRG2, DTNA, PRXL2A, GLI2, ERLN, KIT,
EGLN3, SGK3, CDH19, PIK3R1, ACACB, FOSB, CPM, NID1, CEBPD, CXXC1, LAMA2, SMIM29, FN1, COL5A1, FGFR3, MAFF, ACTA2, NFIB, LPL, DIO2, CLU, FANCA, SOCS3, SDC4, PRDM16,
COL14A1, COL3A1, VCAM1, DUSP6, IGFBP3, DLK1, TNXB, PRKCB, HHAT, SLIT1, ITIH5, ATP1B2, EPAS1, NUPR1, FOXO3, MYLK, FLT1, SLC8A1, TPM1, ZCCHC24, SLC2A3, PPP1R1B, FBLN1, ANGPT1, GLUL,
APOLD1, BMP7, IGF1, JUN, ALDH1A1, JUNB, RUNX1T1, AKAP12, SERPINE1, CXCL2, PKN1, SMOC1, IL33, GADD45B, PTCH1, LOX, EFNA2, HMGCS2, GJA1, SOX9, COL2A1, ICAM1, NOTCH3, PLXNA4, CPA4,
FBLN2, NFIX, ARRDC2, RPS6KA2, IRS2, SYNPO, NOTCH1, PPARGC1A, APOE, H19, TAGLN, RAPGEF3, MYH11, MME, KIF1A, PTGDS, MYL9, CEBPB, PEG10, CGNL1, PRDM1, MFAP4, COL4A1, TNS3, MCAM,
DST, SEMA6D, CD44, SLC7A11, PDGFB, COL18A1, HSPB6, LGALS12, S100A10, TMTC1, EMP1, ENPP2, PHGDH, CRYAB, COL6A2, BCL11A, NELL2, SYNPO2, LOXL2, CADM1, XDH, AGXT, ETS1, PCDH7, CDH15,
GSN, MGST1, KLF2, CHRDL1, COLEC11, ABCA1, RORA, NFIL3, DAAM2, SDK1, CADPS2, DUSP4, PRELP, CNTN1, GC, PHLDB1, TRPM2, EZR, PTGIS, PRKCSH, SEMA6A, HTRA1, CCND1, SULF1, ID1,
ID3, MEST, PDE2A, POLR1G, SPARC, RHOB, DPYSL3, PLCL1, KIF21B, SPON1, ADM, RSPO3, CELF2, CD36, NR2F2, DOCK9, BCL6, AFF3, NEXN, SOX6, COL12A1, SMPD3, GLI3
